trr (trithorax-related)
Drosophila melanogaster, GTRD 18.06

Method: at least one ChIP-seq meta-cluster of the factor in the promoter, -1000 to +100 bp from the transcription start site

Bound genes (2960):
vvl, Hmt-1, TfIIA-L, CG13175, tRNA:Trp-CCA-2-2, pre-mod(mdg4)-L, Polr3F, Mps1, slx1, Cipc, crq, ValRS, Sidpn, CG34370, Pih1D1, mei-41, bma, CG31928, Arc1, CG5890, sp3, IFT57, Mob2, Usp47, grn,
grp, Drak, ERR, dpr3, Cow, Sec24CD, CG13380, CG7071, Tap42, FBgn0026370, CG40045, Rab26, PRAS40, Dark, tadr, Elp1, tara, CG7386, Atg2, CG34155, BicD, Syp, CG11882, fred, lz,
Task6, CG42837, CG10232, CG30496, ATPsynG, FBgn0035707, CG32301, sstn, Mcad, nub, D19A, CG42700, RNASEK, Cyt-b5, DIP-kappa, Chchd2, Pvr, lncRNA:CR44499, Tpt, FeCH, CG3529, Pgant1, nrm, BicC, Hr3,
Exn, RhoGAP100F, rols, CG14982, RpL7A, FBgn0259979, MESR6, Membrin, sax, RpL17, LBR, heph, smal, spen, CR10102, CG45084, mtSSB, CG4452, Pino, Gmppa, CG18622, eIF3l, fra, PolA1, CG4629,
CG13484, Oli, tamo, Ugt316A1, Oamb, DMAP1, CG3955, Eip63F-1, mRpL18, Mfe2, CG33523, Pex1, anchor, chrb, Pits, l(1)G0469, sgg, pie, Pgk, IA-2, Cdk12, lncRNA:CR44994, fz2, CG46244, CG42337,
sut4, CG45092, nrv3, rdgB, CG33158, CG8834, Afg3l2, CD98hc, CG10164, CG13937, CG31705, CycB3, muc, Edc3, CG6885, Uhg4, GlyRS, Nlg4, hob, asRNA:CR43425, G9a, RpS8, CG33493, CG7582, asRNA:CR44866,
me31B, tRNA:Lys-CTT-2-1Psi, Ate1, CG44257, CG30472, CG14621, tRNA:iMet-CAT-1-5, fd59A, Argk1, trr, KP78a, CG12730, fzr, CG14823, Wdr92, CG14464, hoe2, DIP-delta, Abd-B, shakB, CG30122, CG3939, CG9547, Gdap2, Piezo,
dpr20, Nprl3, Tapdelta, lncRNA:CR43641, lncRNA:CR45609, CG10376, RpL15, Hsl, pre-mod(mdg4)-T, mRpL21, CG5886, egl, ASPP, lncRNA:CR44410, Cog1, RpL22, Shab, CG9986, PVRAP, GstE12, Reg-2, Mid1, Kap-alpha3, ctp, lncRNA:CR44320,
nSMase, mGluR, HLH4C, Dop2R, tko, pnut, Tep4, Keap1, cnn, RpL27A, Pcf11, Bka, Clic, Bicra, sns, CG3520, Reph, CG9117, CG16734, ph-p, dpr11, Vps13D, CG32432, Rho1, Smug,
tbrd-3, Nadk1a, CG8870, 5-HT1B, CG11353, alpha-Man-IIb, rgr, JMJD6, Dyb, snoRNA:Me28S-G3253, tRNA:Arg-ACG-1-3, rudhira, CG13055, lncRNA:CR42657, Coq7, Noa36, Schip1, Dmtn, rg, r, sn, CG42588, Tsp42Ea, sta, ArfGAP3,
Rel, CG13917, CG10510, lncRNA:CR44966, PhKgamma, Tsf2, ReepA, pb, Khc, RnrS, dati, Jabba, Gpdh1, Mgat2, Drep4, Fuca, Jon65Ai, FBgn0266421, lncRNA:CR44727, CG7728, BORCS7, bab2, Gug, sty, CG6044,
rhea, CG7029, a6, CG11307, aPKC, Uhg2, CG5273, CG15824, frc, Pfdn2, lectin-22C, Nop17l, Pur-alpha, Dph4, SsRbeta, HipHop, prd1, alphaTub84D, beat-IIa, CG7694, CG3040, btd, PNPase, CG40191, CG31886,
Zip102B, DnaJ-H, CG13743, mei-S332, CG7083, CG9775, lace, spri, CG34136, KP78b, CG11398, CG8173, stj, RpS13, CG5290, CG13605, alpha-Est9, pho, snoRNA:Me18S-A1806, abs, bdg, l(3)72Dn, Or63a, prage, CG2701,
asRNA:CR43964, Npc2a, flap, nAChRalpha6, rdgA, COX6B, Pomp, Ptp99A, Trc8, Vha55, lncRNA:CR45632, Alk, kek6, otp, Liprin-gamma, CG4080, tRNA:Pro-CGG-2-3, CG3961, RpS5a, PMCA, CG11109, Dcps, PolE1, CG4942, mRpS34,
CDK2AP1, CG10384, Cnx14D, CG8079, Nipped-B, mRpL43, Nuf2, Rsbp15, lncRNA:CR43437, CG11367, Wdr62, ERp60, RpS28b, CG4596, Smox, Polr1D, Tsp66E, smog, Ppt2, CG2865, drm, CG6329, tRNA:Thr-TGT-2-1, Aldh-III, lncRNA:CR45267,
Vps33B, CG31279, Fib, asRNA:CR44304, Lamtor2, lncRNA:CR44762, lncRNA:CR42746, Spindly, CG11356, CG5715, daw, Root, ss, Tim17b, snoRNA:CG43051-a, tRNA:Gln-CTG-2-4, CG31743, CDase, Syngr, CG17328, CG43293, FBXO11, Rim, Abp1, CG6983,
Cad87A, G6P, sano, asRNA:CR45714, mir-303, CG8675, CG31176, Ciz1, barr, Con, CG13284, CG30269, RpL5, SREBP, CG10555, bon, jing, snoRNA:Me28S-G3081a, EMC6, side, Arc42, CG3860, Cip4, Alg2, fzy,
dsd, Mettl5, mkg-p, qtc, dpr2, inc, kis, robo2, lok, CG43795, Hnf4, VhaAC39-2, Nuak, norpA, CG6191, NaCP60E, Pxt, egh, CSN3, 14-3-3zeta, Polr2F, SP2353, CG33639, CG13739, CG3021,
rdgC, Hrb98DE, Dscam1, Imp, CG1910, Coq4, CanB, RhoGAP71E, Mocs1, Cat, sdt, nrv2, ash2, CG5065, dx, snoRNA:Or-CD11a, CG6961, FBgn0036125, Tsen15, dcma, mRpL13, Stacl, CG46314, DUBAI, Pglym78,
kuk, tRNA:Gln-CTG-3-1, CG45087, Ddc, corto, CG13197, nemy, CG3107, CG30120, Nrg, CG31211, MED31, FBgn0263131, Eip93F, lncRNA:CR45939, CG5004, vas, nAChRbeta2, Galphai, FBgn0259822, lbl, lncRNA:CR44317, rno, CG15522, lncRNA:CR45634,
CG33017, ScpX, cwo, Fem-1, asRNA:CR44169, lncRNA:CR45312, CG32206, jumu, CG34288, CG17646, CG6959, wkd, lncRNA:CR43642, Ref1, Faf2, Nubp2, Bacc, CG16798, CG30273, Fas1, caly, hig, VhaPPA1-1, Cyp28a5, Ca-Ma2d,
kirre, sff, PSMG1, Agpat4, CG17124, ths, CG45263, GluRIA, CG10333, RpS3A, MRP, CG31522, lncRNA:CR44400, CG6425, CG14043, Tailor, nkd, CG2519, salr, Nup214, Drat, Toll-6, CG30484, Cdk5, nuf,
CG3748, ko, Mtpalpha, SMSr, CG5196, CG7130, PolI, CG42307, Rbfox1, Fbxo42, CG42594, CG31140, lncRNA:CR45333, mi, CG33635, en, tRNA:Leu-TAA-2-1, Rdh1, Cyt-c-p, Wdfy2, CG9662, cora, dpr10, rogdi, ens,
Rpn9, mop, CG14292, CG34384, para, TfIIEalpha, Syn, Tlk, sgll, mEFTs, CG44774, lbk, lncRNA:CR44334, CG12945, gw, Sans, Sln, Rh5, TkR86C, eag, CG8671, CG2017, FBgn0025683, lncRNA:CR43900, CG17681,
CG10019, RpS10a, mip120, FBgn0004364, Myt1, Alg1, rl, opa, Ctr1A, Tep3, CG9330, sm, Syt1, ACXD, RtcB, Ptpa, tun, lncRNA:CR45183, su(w[a]), Dlic, CG7110, Rac1, lncRNA:CR45284, ebi, CG15236,
ATP8A, CG17597, CG9003, SNRPG, FBgn0036660, Sara, ph-d, Trf2, lncRNA:CR44712, Fur1, Rad23, lbe, cic, Pex14, CG5087, GlyT, snoRNA:Psi28S-2949, asRNA:CR44018, CG9932, ro, mib1, T48, l(2)37Bb, CG15093, Smg5,
lncRNA:CR45321, pre-mod(mdg4)-Z, Sema2b, side-II, zpg, FBgn0086080, CG32547, RpL29, CG12768, Rrp40, vex, CG1927, UQCR-11, viaf, tefu, lncRNA:CR45433, CG32100, Strip, Marf, CG18596, RFeSP, asRNA:CR44892, sif, mIF2, aus,
lncRNA:CR45269, aralar1, alphaTub84B, Zfrp8, CG44088, Sesn, vari, salm, DIP-eta, CG31798, ClpP, CG10903, Gtpx, CG7920, form3, Pde8, wls, Invadolysin, Unc-115a, CG42748, Pgant9, CLIP-190, CG9084, Fis1, RpS21,
CG6693, Glyp, shep, RfC38, Csgalnact, CG14478, Nup50, Ttc7, Rpn13, CG9921, jp, CG5646, P5cr-2, CG14971, Ktl, CG32061, CAP, CG32944, Rbsn-5, lncRNA:CR44415, solo, PpD3, Pdcd4, BTBD9, CG42353,
Archease, CG42524, fz, pre-mod(mdg4)-G, hfw, sxc, CG6479, danr, a, Nipped-A, dgt3, Aprt, CG42784, Rbbp5, tinc, amrt, hth, snoRNA:Or-aca5, snRNA:U4:38AB, CG18508, Dpm3, CG12974, EMC2A, CG12849, CG31220,
CG4911, Den1, tacc, sas, Ank2, Gyf, AGO1, osp, alien, AhcyL1, CheB93b, CG10979, fbl, CG32486, shv, crc, CG14562, mri, unc79, unc80, Toll-7, Tmx3, Ogdh, CG8500, eya,
Jupiter, Grip71, CG30419, tim, Rbp9, fok, SecS, CG12698, snoRNA:Me28S-G3255a, kri, swa, Oseg2, CG7368, CG3764, siz, Hph, vls, CG34293, CG1354, CG3009, Cerk, PCB, lncRNA:Hsromega, CG9705, Hsp68,
Thor, lncRNA:CR44619, CG4957, GluClalpha, CG8204, PolH, LanB2, TSG101, Shrm, Serinc, Mpcp2, CG31224, Rnp4F, scrt, CG7692, CG14591, mRpL32, CG6106, Rtnl2, CG5262, lncRNA:CR45669, CG9886, CG14609, snoRNA:Psi28S-2562, CG34253,
Hs3st-A, CG32473, Syn1, plum, CG42613, Glut4EF, CG43740, CG15465, snRNP-U1-70K, Gli, Sap47, Trim9, tmod, Optix, CG9896, RhoGEF3, lncRNA:CR44441, lncRNA:CR43431, Sptr, SLO2, Taz, Pmm2, mld, Unc-76, hang,
cpx, DIP-gamma, dan, Naa35, htt, CG17221, sba, Hs6st, Pdxk, gus, Mst85C, CG1648, colt, pdgy, CG7523, CG17721, Zyx, Eogt, Task7, asRNA:CR45828, Alms1a, Prestin, Pgant2, p38b, snoRNA:Or-CD11b,
GILT1, CG44422, nAChRalpha7, stc, lncRNA:CR46006, kmr, Bbd, Atg9, unc-4, CG42327, TH1, CG4238, CG12795, CG9920, lig, Chmp1, sog, CG14853, Spf30, tRNA:Ser-GCT-1-1, DEF8, shot, tRNA:Ser-GCT-2-4, UQCR-Q, Mp,
Sbat, CG9760, Cbs, Vps60, lncRNA:CR46229, Acsx1R, l(3)neo38, TBC1D5, fl(2)d, CG45002, Rgk1, CG42813, lncRNA:CR43765, smg, CG11590, CG8673, bru2, Cyp12b2, ND-B17, CG7213, Sox21b, Uhg1, beat-IIIc, SPR, Timp,
CG5676, brv3, Meltrin, pre-mod(mdg4)-K, Best1, alpha-Man-IIa, p38a, mRpL41, CG12384, mad2, Rpn8, mir-4978, Hmbs, CG8306, lncRNA:CR45962, mAChR-A, kay, SK, Sap-r, pico, lilli, nej, Sox102F, NLaz, lncRNA:CR43958,
crp, PIG-Wb, CG3626, pigs, fand, Ace, dpr5, dnc, mio, Pgm1, fz4, Mnr, CG2269, pont, tRNA:Leu-TAA-4-1, trio, Rfx, Fancm, HisT, Nmdmc, Pax, S6KL, brp, glec, CG1907,
CG14042, VhaAC39-1, CG32267, Rab3GAP1, mRpS10, CG11523, Alr, CG17321, sbm, simj, CG11456, mRpL53, cos, mRpL30, lncRNA:CR44997, nord, sowah, cue, MME1, snoRNA:U14:30Ea, CG42268, GluRIB, Pfas, Golgin97, B-H2,
fd102C, igl, CG12075, lncRNA:CR45332, Aps, mRpS26, Srpk79D, Uev1A, Cngl, pinta, Ran, ed, mim, CG42260, SCaMC, CkIIalpha, CG33120, Sema1a, ktub, snoRNA:Me18S-A1576, lncRNA:CR44951, CG14135, ATPsynC, CG6966, CG8414,
UGP, CG42663, sr, iPLA2-VIA, CG8635, CG18528, CG10433, sli, Bet1, CG43850, dpr1, asRNA:CR44982, Vsx1, Sf3a2, CG14450, CG4679, asRNA:CR45891, Ggamma30A, CheA56a, Pka-C1, RhoGAP19D, Acsx1L, Msp300, mamo, Hr4,
TMEM216, snoRNA:229, CG8520, CG33465, Psf2, CG11444, bur, CG3631, cyst, jigr1, CG18135, Myo31DF, Awh, CG5509, orb2, Arv1, betaGlu, Kaz, CG33268, FBgn0037010, Top1, RpS15, CG9784, Lnk, CG4949,
trbd, AP-1gamma, Plod, Nup37, tau, dwg, alpha-Est8, CG34228, Usp15-31, lncRNA:CR44056, Hmu, CG32369, Hel89B, Ice1, disco-r, Clamp, Son, Naprt, CG9922, CG8641, Alg7, Kank, sima, FBgn0039450, lncRNA:CR45582,
mago, beat-Vb, brk, Pu, fwd, Fdx2, Tsp42Ej, Cpr62Ba, CG32264, CG34025, CG31650, Calr, FBgn0265191, H15, Exo84, Duba, mbl, CG18428, CG8272, wge, ND-20, snoRNA:Psi28S-2444, asRNA:CR44031, RyR, MED4,
Klp31E, beat-IIb, CG8814, CG2059, otk2, CG9265, Ntan1, dpr17, l(2)05714, ttv, snoRNA:Me18S-C1096, Elp5, LpR2, Sin3A, fs(1)Yb, Pepck1, CCKLR-17D3, Ypel, Surf6, lncRNA:CR42719, Det, FBgn0267727, mbc, CG14757, CG8249,
Fibp, cal1, Polr3K, CG14207, CG7656, CycB, Sema2a, Arc2, snoRNA:Me18S-C419, Octalpha2R, asRNA:CR44989, CG10508, fng, RpL23, Ald1, DIP-beta, lncRNA:CR43651, stet, CG43732, CG34447, CG3407, nAChRalpha3, TTLL12, CG15279, CG14545,
indra, ClpX, CG34231, PH4alphaEFB, wun2, ChAT, Dhx15, Su(var)3-3, Nprl2, E(bx), Dsp1, CG8620, gek, CG12986, snoRNA:Me18S-G1620, hay, FIG4, Gmap, CG9485, Hr38, CG1275, CG34457, cmet, Ugt303B2, CG10466,
Fatp3, stv, IleRS-m, CG3045, CG14810, Hr96, Cyp6a16, CG44837, CG6163, scramb1, lncRNA:CR44103, CG6465, RpL27, NSD, HP1D3csd, bin3, knon, Got2, caps, Isha, Panx, loco, tRNA:Tyr-GTA-1-9, CG5823, CG13560,
Nsf2, CG31760, ssp6, Lrrk, wit, jdp, lncRNA:CR43719, anne, Ccdc114, Prx6a, Glyat, lncRNA:CR44749, CG3703, CG46321, CG9030, CG4467, 5-HT1A, CG31191, lncRNA:CR44172, apolpp, FBgn0039177, Strump, Gdh, ETHR, CG3038,
2mit, Tpst, lncRNA:CR44905, CG13001, CG1309, nod, CG17734, lncRNA:CR43242, CG10737, U4-U6-60K, GluRS-m, CG1965, CG30015, RhoGAP92B, tai, Poxn, side-III, Ten-m, Bsg, Mmp2, Hk, snoRNA:291, RpL13A, porin, ftz-f1,
Dll, Agps, CG11317, Dbp80, PheRS-m, MESR3, CG17883, Sxl, hwt, ana3, Nap1, Gycbeta100B, tRNA:Val-CAC-1-1, Dpp10, lncRNA:CR43256, Coq9, CG11899, Arl4, CG18259, Camp, Nrt, eEF1alpha1, noi, CG12065, CG3224,
lncRNA:CR46075, CG16903, beat-Vc, PDZ-GEF, CG2993, lncRNA:CR44146, THG, dbo, mbf1, Gs1, PCNA, CG7785, Gip, VAChT, CG42699, CG43658, Dyrk2, Tg, CG10681, lncRNA:CR44895, CG16779, CG17528, Akr1B, Snp, sNPF,
spg, CG5916, CG31041, so, kibra, beat-VI, CG32814, Ccn, Acbp1, Shal, d4, Rbp, nolo, CG32137, lncRNA:CR45223, Men, mRpL11, lncRNA:CR33963, Klp98A, comm2, mRpL33, skl, mRpL24, Not1, asRNA:CR45104,
Rad60, Tm1, CG10254, CycE, Dop1R1, twz, Inx2, lncRNA:CR44809, Pde6, Abcd1, lncRNA:CR45911, nop5, inaF-D, lncRNA:CR44999, Ttd14, CG11191, CG5056, Boot, KLHL18, lncRNA:CR43718, slp1, sno, CG16863, Mbs, eEF1gamma,
CG17778, ogre, CG14647, CG2211, CG42535, lncRNA:CR43654, CR42875, CG13531, Setx, Alp12, asRNA:CR44841, Csk, CG13108, cnir, COX5A, Usp14, Fdh, beat-Ib, CG9018, RhoU, CG8401, CG14762, Tina-1, Ptx1, CG9114,
mir-4949, Deaf1, AstC-R1, CG11357, FBgn0050497, asRNA:CR44972, FBgn0029082, CG15536, Vps13, CG1998, Npc2b, mir-9374, CG13896, CG3740, alpha-Cat, galectin, asRNA:CR45611, Dgk, CG11601, CG15012, CG11360, CG30158, atl, LRR, Ulp1,
CG4658, Lamp1, Tet, FBgn0037636, Nup98-96, CG13928, Rubicon, Rhau, Mtmr6, alpha-Est1, CG17544, lncRNA:CR46009, CG46311, eyg, CG42788, ND-13B, CG4364, RpL24, His2Av, wapl, CG17186, CG13088, AMPdeam, CG7049, Sox14,
Gfrl, HINT1, ACOX1, lncRNA:CR41257, asRNA:CR44429, CG34376, btsz, ND-AGGG, plu, rut, Drl-2, TBPH, CG4328, tant, CG17683, Parp1, mthl1, m-cup, Nhe2, CG2818, mor, Galphao, atms, mge, lncRNA:CR32111,
CG31038, Spt6, RpL30, lola, pkaap, Drep1, upSET, mAChR-B, Trpgamma, LIMK1, tRNA:Thr-AGT-1-4, CG10147, Srg3, CG6788, haf, bcd, Rim2, Fgop2, cib, CG13579, slgA, Cypl, mir-4981, AP-2alpha, trh,
Cpsf160, Cks30A, BtbVII, EMC7, mir-4973, PlexA, fabp, pyr, Droj2, CG5068, CG42541, Lrch, CG4660, wal, CG33170, Nup93-1, MsrA, CG10638, ND-B18, CG8778, Drice, E2f1, CG8839, spab, Cln7,
asRNA:CR46005, CG13506, CG1662, CG30159, Sirt1, inv, Orct2, CG43737, Rab32, RpS20, CG13978, Stim, Tie, CG7506, CG31368, CG42637, CG14535, Cul2, alph, Sil1, BORCS6, CG13982, wry, CG11414, mab-21,
cni, lab, snRNA:U5:63BC, CG16956, Prx2, Poc1, CG6040, ifc, tRNA:Ser-GCT-2-5, COX7B, CG17490, Tcs1, CG3556, mirr, tou, CG31915, pzg, AcCoAS, MESR4, beat-Ic, CaMKII, Shmt, dpr9, fal, Hyccin,
CG14966, mRpL54, CG13168, CdGAPr, spn-D, lncRNA:CR44539, Vha68-2, mir-2493, CG10646, RpS26, Tmhs, S, betaTub97EF, Atg4a, Eglp4, Atg12, CG12594, CG6345, NiPp1, Tusp, Vps2, HisCl1, IP3K1, CG10055, fray,
Acat2, Mtp, CG42540, Tgi, Nup205, Hsc70-4, CG10859, nerfin-2, kairos, lncRNA:CR46258, beat-IIIb, Rbp6, Vha13, atos, CG13654, MED21, Cyp6a22, CG11741, CG9008, Cks85A, asRNA:CR46082, dachs, mwh, pum, spir,
NUCB1, Vps11, Crtc, glo, Taf1, Dhc16F, eEF1beta, FBgn0266526, tRNA:Leu-CAG-1-6, FBgn0259704, Tpi, Ero1L, CG3847, CG16972, CG31145, CG5644, Remo, Ufd1, Noc1, Rdl, Hers, CG17378, fipi, dl, CG8132,
hbt, Septin4, Prp39, rtv, jvl, CG6765, Tb, ebd1, Tob, RpL14, lncRNA:CR45347, Drsl6, lncRNA:CR45181, E(spl)m3-HLH, CG15347, FBgn0262511, CG1142, Ih, Patsas, ATPsyndelta, Spt20, Su(var)2-HP2, Ppa, side-VI, lncRNA:CR44679,
gce, wwk, Dr, CG14641, mRpS6, Axn, CG14989, lncRNA:CR44299, ken, CG4972, Mic26-27, CG32982, Tsp42Ed, lsn, CG7394, tow, lncRNA:CR45559, CG42238, Mef2, rn, asRNA:CR43820, dally, CSN7, pdm3, Ets21C,
Uqcc1, PGRP-LF, Nt5c, H, Rheb, Mur11Da, CG13907, jef, CG34345, Sgs1, Tbh, nero, Desat1, C15, MsR2, lncRNA:CR44206, Teh3, beat-VII, fd96Cb, Tsr1, Prtl99C, CG31908, CG12128, ATPsynO, Hml,
RpS9, brat, CG7220, Sirt6, CG15765, svp, CG6154, side-IV, Cam, corn, Adck5, CG1943, CG4751, Fpps, lncRNA:CR45109, CG10343, Lim1, lncRNA:CR44701, Ae2, Cyp1, HmgZ, CG30394, Tango14, CG34106, Nt5b,
Adar, meng, RhoGAP15B, tutl, jbug, Lim3, Dlc90F, Kdm4B, PGRP-LA, snoRNA:Me28S-U2134a, Asator, acs, OtopLc, tey, Uba1, subdued, snoRNA:Or-CD8, CG5946, Orc4, Tmtc1, pAbp, FBgn0038639, Dscam3, Ufl1, Sec61beta,
Spase12, CG17684, CG46315, CG17839, CSN8, Ada3, asRNA:CR45621, lute, FBgn0028993, CG7745, tio, CG32452, CG3842, CG9171, Hrb87F, CG13921, dbr, dpr4, hbn, Lar, dco, CG8927, Sirup, CstF64, Gem3,
Liprin-alpha, Fkbp59, Aplip1, nAChRalpha2, Arfip, mthl15, Eip63E, l(1)G0320, CG4069, Spf45, CG6006, CG5235, Pus1, lap, N, RpS27, CG9853, S6k, Ire1, Inx3, Mctp, Iru, 5-HT2A, csw, Eph,
asRNA:CR45951, Tektin-C, CG44001, Ip259, CG4297, casp, CG43845, CG31729, CG11200, FER, MCU, CG18809, sea, Paip1, Neos, Ziz, Prosbeta1, CG10132, CG14352, CG44153, Toll-4, Prp16, qless, tRNA:Ile-AAT-1-7, Dhpr,
mus312, Mcr, CG42832, beta-PheRS, Idh, Slmap, Tango11, Chchd3, Eaat1, dpy, lncRNA:CR43644, ps, CG9706, sip3, asRNA:CR44375, puml, cpo, RpL37-1, Eh, Dhdds, kug, Rab8, asRNA:CR45924, CG14829, CG10973,
Set2, CG32243, COX7AL2, path, Act42A, spirit, Kcmf1, RapGAP1, Cbl, Fam92, eIF2beta, conv, Rpp20, Arf6, CG10011, Ubc6, Orp8, Tao, Dlg5, CG12391, Tdg, EcR, CG42322, lncRNA:CR43363, CG5001,
RpL37A, CG1607, asRNA:CR45520, CR15345, sti, Pka-R2, Shaw, Sur-8, rib, cnc, CG32107, Pkn, orion, Dyro, CG14795, shn, CG10068, ImpE3, Gad1, raskol, oc, lncRNA:CR45805, eEF1alpha2, CG1105, Pura,
CG42394, mtgo, CG43867, CG7058, Ssdp, DCP2, wech, 5-HT2B, pre-mod(mdg4)-J, dysc, MICU1, Ak3, Lmx1a, daed, Scr, PlexB, RpS11, snoRNA:Me28S-G980, luna, snoRNA:U49:66Da, CG42495, RpL8, Prosbeta3, Miro, kra,
cno, FASN1, wake, CG7737, Sec3, dpr8, Arf1, Rac2, Gycalpha99B, RalGPS, 4E-T, Dop1R2, CG34354, FoxP, bol, Wsck, CG13204, mtd, Octbeta3R, ap, Yeti, Hrs, SCOT, Epac, sob,
Ephrin, CG11638, pod1, Mur2B, lncRNA:CR45196, Polr2E, pre-mod(mdg4)-I, nec, pre-mod(mdg4)-B, lncRNA:CR43130, lncRNA:CR44471, mfr, snRNA:U6:96Ac, CG5758, CG32683, hrm, IM33, uri, side-V, Psc, Eno, CG12236, CG1504, stau, Plp,
Pde1c, nan, klar, GMF, Ptp36E, MED10, CG11248, Tmtc3, CG9967, Prosalpha3, Syx6, CG31643, CARPB, CG10600, asRNA:CR43426, side-VIII, CG4927, dmt, CG8611, NimC1, Hsp83, foxo, ND-B14.7, Surf1, RpL6,
CG4168, Scgdelta, Nup58, MsR1, eys, CG11714, AsnS, dac, FBgn0033465, Lnpk, metro, RpL3, Wdr81, beat-Ia, CG15431, lncRNA:CR44506, l(2)k09848, Stam, PGRP-LD, dup, ThrRS, Vps53, SerRS-m, CG34357, CG7991,
CHES-1-like, CG7536, CG33155, Lac, CG9737, snRNA:U1:95Ca, Pli, mthl10, futsch, CG6424, pon, dpr13, CG13339, CG13501, CG12605, slp2, snoRNA:Me28S-U2134b, dnr1, IntS6, ush, wdn, asRNA:CR44367, msn, kek2, CG3566,
RpL34b, capu, TfIIS, Rpi, Uvrag, CadN, snRNA:7SKa, Gsc, SNF4Agamma, Su(dx), TyrRS, tkv, CG7120, pxb, CG41128, Pldn, Plc21C, CG7781, CG43902, DnaJ-1, CG14073, CG11333, RpS3, CG6847, CG13295,
grim, sncRNA:157, Nlg3, her, CG31457, CG18265, CG15803, Axud1, B4, Dhit, unc-5, Tl, lncRNA:CR44773, stan, Nf-YA, Atet, Nna1, drongo, heix, CROT, Tis11, vtd, Vha16-1, Usp32, blow,
MEP-1, DCTN2-p50, CG7272, Snoo, lectin-24A, CG8507, CG9813, lncRNA:CR44933, eIF4B, mir-4985, eff, wun, RpL13, RpS18, CG33095, Wnt5, kn, Sf3b6, stl, FBgn0259234, schlank, CG30089, CG2641, MED25, Elp2,
mthl14, CG1636, mtt, Vrp1, RpL18A, mub, ics, trc, CG11099, mir-4962, Elovl7, CG7747, kek3, lncRNA:CR45006, rept, FBgn0259705, lncRNA:CR33987, eRF1, promL, yrt, RpS17, Lmpt, chinmo, kcc, nAChRalpha1,
coro, CG9016, Nubpl, Cox10, gig, CG42240, mspo, CG17271, Pka-C3, mthl5, B52, Proc-R, aop, TAF1B, Naxe, Pde9, alpha-Man-Ia, KaiR1D, asRNA:CR11538, CG42374, smp-30, GlcAT-P, RpL21, ctrip, CG42340,
CG6659, CG30466, CG1812, CG17746, asRNA:CR45108, Mesh1, Pc, jagn, Drgx, CtsK1, CG1632, CG9399, CG5002, sca, cv-c, CG33453, Pi3K21B, CG6927, CG15025, tRNA:Lys-TTT-2-1, yps, Mcm10, sNPF-R, Rdh, Sfxn1-3,
dia, srl, pre-mod(mdg4)-H, Wnk, lncRNA:CR44526, tral, CG44002, Incenp, CG43219, stx, DIP1, Cul1, Dh44-R2, CheB42c, nudC, CG6638, snoRNA:Psi28S-1232, SpdS, Als2, Jheh2, CG8301, PAN3, c(2)M, Ptpmeg2, Ndae1,
CG43273, CG11334, Pex16, Cbp53E, CG43783, FBgn0082953, Men-b, CG33096, Fcp3C, CG6310, lncRNA:CR44826, Hex-A, tei, CG33217, pall, Sh, dsx, CG12541, CG6051, CG5828, Vsx2, Mmp1, Gs1l, Max, tRNA:Leu-CAG-1-5,
Blimp-1, FBgn0265988, PrBP, zetaCOP, CG32647, Rnf11, trbl, CG4133, vg, Rh7, CG3726, CG12948, Pdfr, FBgn0038421, eIF4EHP, Nos, RpL18, Tnpo, Su(z)2, Fas3, Galk, lncRNA:CR45308, Atg18a, CtsL1, CG14965,
Nedd4, Sgt, CG11961, wnd, fu, Spn55B, Apc, CG14693, Dscam4, app, CG42458, Eaf, mnd, Sos, Herc4, rsh, lov, VGlut, pll, Cand1, lncRNA:CR44733, Ccz1, Prosap, Asap, CG15772,
Atxn7, SoxN, smid, CG6805, Nost, FBgn0015393, Rpn3, dpp, mir-982, asRNA:CR43470, CG3358, trv, CG4860, mRpL16, cana, Vps50, CG33090, C3G, asRNA:CR45134, Dronc, sncRNA:641, Pgant5, Mkp3, REG, CG3788,
CG31688, Tret1-1, CR43142, CG33932, cindr, snoRNA:185, pros, msi, sturkopf, CG6656, E5, CG8155, Asx, CG31141, Mrm2, CG42711, MED15, crb, CG10581, CG43051, Dys, JMJD4, Bx, Rtel1, CG14275,
LysX, Nelf-E, LRP1, gem, CrebA, Set8, CG8026, CG45085, GlcAT-S, CG13408, eIF1, Acsx2, Art3, Csp, CG13594, NTPase, CG42536, CG34001, CG1677, FBgn0261014, rdog, cact, Adck1, CG2931, vlc,
CG44000, Trs23, bbc, QIL1, CG43347, CG5767, lncRNA:CR44556, emc, ICA69, Sdc, lncRNA:CR43837, MetRS-m, jar, CG7227, EndoA, Diap1, Sbds, lncRNA:CR44528, tRNA:Ala-TGC-1-1, fid, lt, Trx2, Scp2, caup, CG30183,
vih, bwa, snoRNA:U49:66Db, l(3)05822, CG17364, Ance-5, CG13698, CG13430, asRNA:CR44990, CG15514, CG33995, lncRNA:CR45005, CG4230, CG42795, fsd, Grip84, D19B, Nrx-IV, PIG-T, MTF-1, CG18661, mir-966, Act5C, FBgn0259700, CG17652,
CG1146, Dref, CG1578, GstE14, FBgn0039959, CG13502, CG3257, EndoB, Rab5, lncRNA:CR44713, DIP-epsilon, SMC1, Cpr, HDAC6, Nckx30C, CG2201, CG4174, CG8861, Or88a, Fkbp12, Calx, CG11815, CG43102, blw, Atg13,
pim, acj6, CG4970, retn, rdgBbeta, CR45033, CG43078, CG1344, CG3662, Trp1, Jra, nsl1, snRNP-U1-C, CG9674, CG33947, PIG-A, NetA, cmpy, CG42402, slim, CngA, trx, Corin, CG46319, Syt12,
Pdk1, Sfp26Ad, Syn2, Trpm, Cyp6v1, trn, glob1, CG10713, Nmdar1, ClC-c, IRSp53, pnr, CG6867, Tsp42Ee, CG45088, ras, cac, CG34005, CG6073, pnt, CG13054, CrebB, lncRNA:CR44831, Hipk, Slik,
BCAS2, CG7706, mid, Tim23, PolQ, Gk2, IntS3, rgn, bbg, stas, CG13689, BHD, dom, lncRNA:CR45684, CG42680, Rilpl, CG15653, CG46308, lncRNA:CR44938, CG12877, for, lncRNA:CR46336, CG7546, Git, MtnA,
CG2082, CG7509, ara, DZIP1, CG31955, Ip6k, gogo, Br140, fne, lncRNA:CR44440, Sps1, CG8399, lncRNA:CR46003, CG30116, Dolk, CG14431, Daao1, olf413, CG34033, CG9205, CG42810, Hmgs, homer, lncRNA:CR46004, Frl,
CG30491, CG12991, CG13032, osa, Bulli, tous, Psi, Atg16, Ehbp1, bip1, CG30467, Rgk2, Nup153, snoRNA:Or-CD11c, CG45045, tRNA:Leu-CAA-1-1, CG7849, RabX1, snoRNA:Me28S-A2113, tRNA:Ser-TGA-1-1, hng1, p130CAS, CG3294, RpL41, skd,
CG3085, Nurf-38, Maf1, FBgn0030170, RabGGTa, lncRNA:CR45168, mnb, lncRNA:CR44813, wcy, zfh2, RpL4, dpr15, SCAR, Atg8a, Opbp, Rcd-1, FBgn0284250, CG13995, RpL28, TTLL15, Ifrd1, CG14442, Nemp, lncRNA:CR44763, DIP-alpha,
CG12853, ome, asRNA:CR45868, Eip75B, mam, CG3328, Svil, beat-IIIa, CG15739, CtsB, Myc, fax, asRNA:CR43833, CG32085, RpS19a, Klp10A, CG42674, EloA, Ten-a, sick, CG6195, RpL11, mir-4974, CG10863, RpS14a,
car, CG13784, PAPLA1, tna, Dif, wrd, mus301, mir-9380, Idgf3, asRNA:CR45281, UbcE2H, CG32700, bun, CG11537, SiaT, lncRNA:CR42646, CG10417, tRNA:Ser-TGA-2-1, east, disco, enok, ND-49, soti, vnd, PyK,
Spn42Da, lncRNA:let7C, CG42673, zfh1, CG6094, AnxB11, FBgn0001974, nrv1, Pi3K92E, drn, mtm, Pcl, Map205, lncRNA:CR44032, smash, NetB, jim, BORCS5, CG32204, CG10731, CG9331, beat-Va, toy, Rgl, RabGGTb,
Atpalpha, twe, CG34347, Gprk2, Syx1A, CycK, SCCRO3, dpr12, CG3104, Ac76E, lobo, CG33964, lncRNA:CR44651, CG17486, Tsp42Ef, CG5214, Zasp52, snoRNA:Psi28S-3342, Tpr2, hry, CG14024, wg, Klp67A, lncRNA:CR44904, Tim17b1,
cta, snoRNA:Or-aca4, FBgn0058178, apt, Es2, RpLP0, Mpc1, SKIP, sens-2, CG2852, CG32176, CG11050, CG32221, Orai, sd, GstD1, Hsf, CG16888, boca, CenG1A, Ype, svr, Gyc76C, CG4286, Pex19,
Khc-73, ZnT49B, Svip, lncRNA:CR45530, CG6184, Pkc53E, CG5853, ey, RpS23, Sgf29, CycY, Polr3I, chk, dgt1, pre-mod(mdg4)-P, RpL10, beat-IV, GXIVsPLA2, CG3651, lncRNA:CR30055, Tsp97E, CG7564, CG15011, RpL38, CG6610,
PIG-H, CG15894, CG15743, CG33169, Muted, CASK, dpr6, GABA-B-R3, Psa, Oscillin, CG16854, Polr1H, CG3638, CG11883, lncRNA:CR45793, RpS27A, CG13293, SP1173, ND-13A, sky, nvy, CG6908, bru3, CG14186, Ddr,
SP555, mrva, lncRNA:CR43280, CG7420, Polr2K, CG6685, CR33318, BOD1, Fili, CG33144, ast, CG5846, tup, Abcd3, Ankle2, dmpd, sw, CG42450, Dscam2, 5-HT7, CG5645, asRNA:CR43629, CG42324, toc, CtsL4,
gukh, DIP-theta, RpLP2, Fhos, CG7985, noc, CG12159, CG10395, Ak1, tRNA:Met-CAT-1-1, Echs1, kst, Moe, tsh, CG43736, CG13532, Rcd2, NaPi-III, vib, Tmtc2, Dro, CG8547, lectin-28C, Octbeta1R, Pez,
D, ND-75, RSG7, klg, Pmi, Sulf1, CG12093, CG6962, HtrA2, phu, e(y)3, CG5386, Trs31, PDCD-5, CG32333, Pex13, CG40228, nxf4, kek1, CG17985, FBgn0001981, bigmax, lncRNA:CR44978, CG8924, lncRNA:CR44726,
scny, CG31075, CG15435, CG14995, snoRNA:M, lncRNA:CR45277, Ubi-p5E, CG13667, chb, E(Pc), Dhc36C, Eip74EF, cad, Sfxn2, CG31098, Lipt1, ball, Esyt2, tRNA:iMet-CAT-1-4, pHCl-1, Ugt302C1, CG41378, Rgk3, asRNA:CR45612, CG11000,
CG11085, Rrp42, TP53INP, Fer3, wgn, Rab3-GEF, vir, S1P, CG10602, asRNA:CR46262, slpr, Dfd, SIFaR, Usp5, Socs36E, CG2003, Ntl, CG9231, Vha26, DopEcR, elB, CG14252, asRNA:CR44293, gpp, CG13893,
CG7137, Cht8, CG4935, InR, lncRNA:CR44760, arr, mRpS21, betaggt-I, CG2224, aurB, Spec2, Snx3, Bet3, jus, dpr16, CG14990, cv-2, bi, htk, GCC185, snoRNA:Psi18S-1295, HmgD, Rok, CG3534, CG33143,
CG17977, CG34353, CG5355, CG11403, Snx27, bark, CG3918, PGRP-LE, CG12402, Hmgcr
